global developmental delay with or without impaired intellectual development
Homo sapiens, GenCC gene-disease validity submissions

Identifier: MONDO:0032680

Genes (2):
- CUX1 (cut like homeobox 1): definitive (autosomal dominant, Ambry Genetics); strong (autosomal dominant, Labcorp Genetics (formerly Invitae)) PMID:27667684 PMID:29216221; moderate (autosomal dominant, G2P) PMID:30014507 PMID:37644171
- EMC10 (ER membrane protein complex subunit 10): limited (autosomal recessive, Franklin by Genoox) PMID:32869858
